# Stromal stem cell, Periodontal ligament

Organism: Homo sapiens
Source: CellMarker 2.0
Tissue: Periodontal ligament
Condition: normal

Marker genes (1):
- STRO-1: experiment (PMID 21837388)

Cell Ontology: CL:0000034
Papers: Isolating stromal stem cells from periodontal granulation tissues. Clinical oral investigations 2011 (PMID 21837388)
